GO term: response to wortmannin
Species: Homo sapiens
Database: Gene Ontology annotations
Description: Any process that results in a change in state or activity of a cell or an organism (in terms of movement, secretion, enzyme production, gene expression, etc.) as a result of a wortmannin stimulus.
Identifier: GO:1904567
Synonyms: response to wartmannin
Parent terms: is a response to ketone
Child terms with annotated genes: cellular response to wortmannin (1)
Aspect: biological process
Evidence codes: IEA electronic annotation

Genes annotated directly (1):
- FGF2 (fibroblast growth factor 2): involved in, IEA

Further genes annotated to more specific terms (1):
SP1
